Unswitched plasmablast, Peripheral blood
Homo sapiens, CellMarker 2.0

Papers: Differential DNA Damage Response of Peripheral Blood Lymphocyte Populations. Frontiers in immunology 2021 (PMID 34594342)
Tissue: Peripheral blood
Condition: normal

Marker genes (4):
- CD19 (CD19 molecule): experiment (PMID 34594342)
- CD27 (CD27 molecule): experiment (PMID 34594342)
- CD38 (CD38 molecule): experiment (PMID 34594342)
- CD40LG (CD40 ligand): experiment (PMID 34594342)
